# LINC00463

Organism: Homo sapiens
Source: Enrichr library lncHUB lncRNA Co-Expression
Set type: genes whose expression correlates most with the named gene across public RNA-seq samples
Resource: https://amp.pharm.mssm.edu/lnchub/

Genes (100):
- PCDHGA12 (protocadherin gamma subfamily A, 12)
- IL17D (interleukin 17D)
- GPM6A (glycoprotein M6A)
- PCDHGB7 (protocadherin gamma subfamily B, 7)
- MTSS2 (MTSS I-BAR domain containing 2)
- GRIA4 (glutamate ionotropic receptor AMPA type subunit 4)
- ADGRB3 (adhesion G protein-coupled receptor B3)
- PCDHGA7 (protocadherin gamma subfamily A, 7)
- ALDOC (aldolase, fructose-bisphosphate C)
- FXYD6 (FXYD domain containing ion transport regulator 6)
- GPRC5B (G protein-coupled receptor class C group 5 member B)
- CLASP2 (cytoplasmic linker associated protein 2)
- CACNG7 (calcium voltage-gated channel auxiliary subunit gamma 7)
- OLIG2 (oligodendrocyte transcription factor 2)
- SPARCL1 (SPARC like 1)
- PCDHGB5 (protocadherin gamma subfamily B, 5)
- SNN (stannin)
- ENHO (energy homeostasis associated)
- SOX8 (SRY-box transcription factor 8)
- PLEKHB1 (pleckstrin homology domain containing B1)
- BCAN (brevican)
- FAM168A (family with sequence similarity 168 member A)
- SYT11 (synaptotagmin 11)
- ATP6V1G2 (ATPase H+ transporting V1 subunit G2)
- SCD5 (stearoyl-CoA desaturase 5)
- PHYHIPL (phytanoyl-CoA 2-hydroxylase interacting protein like)
- SLAIN1 (SLAIN family member 1)
- MTURN (maturin, neural progenitor differentiation regulator homolog)
- CMTM5 (CKLF like MARVEL transmembrane domain containing 5)
- PAQR6 (progestin and adipoQ receptor family member 6)
- KCNJ10 (potassium inwardly rectifying channel subfamily J member 10)
- RAB41 (RAB41, member RAS oncogene family)
- PCDHGB1 (protocadherin gamma subfamily B, 1)
- OLIG1 (oligodendrocyte transcription factor 1)
- RASL10A (RAS like family 10 member A)
- CASTOR3P (CASTOR family member 3, pseudogene)
- IQCK (IQ motif containing K)
- NKAIN4 (sodium/potassium transporting ATPase interacting 4)
- PCDHGA10 (protocadherin gamma subfamily A, 10)
- DIPK1C (divergent protein kinase domain 1C)
- TTYH2 (tweety family member 2)
- HEPACAM (hepatic and glial cell adhesion molecule)
- RASSF2 (Ras association domain family member 2)
- FAM107A (family with sequence similarity 107 member A)
- APBA2 (amyloid beta precursor protein binding family A member 2)
- SEPTIN3 (septin 3)
- PEA15 (proliferation and apoptosis adaptor protein 15)
- GAREM2 (GRB2 associated regulator of MAPK1 subtype 2)
- B3GAT1 (beta-1,3-glucuronyltransferase 1)
- RND2 (Rho family GTPase 2)
- PCDHGA2 (protocadherin gamma subfamily A, 2)
- KLHL32 (kelch like family member 32)
- DENND5A (DENN domain containing 5A)
- WASF3 (WASP family member 3)
- PHLPP1 (PH domain and leucine rich repeat protein phosphatase 1)
- PCDHGA3 (protocadherin gamma subfamily A, 3)
- PCDHGA11 (protocadherin gamma subfamily A, 11)
- MIR9-1HG (MIR9-1 host gene)
- THRA (thyroid hormone receptor alpha)
- GNAO1 (G protein subunit alpha o1)
- NCAM1 (neural cell adhesion molecule 1)
- GALNT13 (polypeptide N-acetylgalactosaminyltransferase 13)
- PCDHGC5 (protocadherin gamma subfamily C, 5)
- PCDHGA8 (protocadherin gamma subfamily A, 8)
- AMER2 (APC membrane recruitment protein 2)
- QKI (QKI, KH domain containing RNA binding)
- CDH20 (cadherin 20)
- HEPN1 (hepatocellular carcinoma, down-regulated 1)
- DTNA (dystrobrevin alpha)
- PCDHGA5 (protocadherin gamma subfamily A, 5)
- PCDHGA1 (protocadherin gamma subfamily A, 1)
- PCDHGB6 (protocadherin gamma subfamily B, 6)
- LSAMP (limbic system associated membrane protein)
- RFTN2 (raftlin family member 2)
- NDRG2 (NDRG family member 2)
- PLP1 (proteolipid protein 1)
- TMPRSS5 (transmembrane serine protease 5)
- TMOD2 (tropomodulin 2)
- SMIM45 (small integral membrane protein 45)
- CTNND2 (catenin delta 2)
- PDZD4 (PDZ domain containing 4)
- PCDHGB4 (protocadherin gamma subfamily B, 4)
- PCDHGA6 (protocadherin gamma subfamily A, 6)
- TSC22D4 (TSC22 domain family member 4)
- VXN (vexin)
- GPM6B (glycoprotein M6B)
- PHACTR3 (phosphatase and actin regulator 3)
- APC2 (APC regulator of Wnt signaling pathway 2)
- DAAM2 (dishevelled associated activator of morphogenesis 2)
- CADM2 (cell adhesion molecule 2)
- PCDHGA4 (protocadherin gamma subfamily A, 4)
- DCLK2 (doublecortin like kinase 2)
- GRIA3 (glutamate ionotropic receptor AMPA type subunit 3)
- ATAT1 (alpha tubulin acetyltransferase 1)
- PPP2R2B (protein phosphatase 2 regulatory subunit Bbeta)
- BAALC (BAALC binder of MAP3K1 and KLF4)
- FEZ1 (fasciculation and elongation protein zeta 1)
- KCNN3 (potassium calcium-activated channel subfamily N member 3)
- GRIK4 (glutamate ionotropic receptor kainate type subunit 4)
- TRIM9 (tripartite motif containing 9)
